microRNA set: RP11-96D1.11
Species: Homo sapiens
Database: miEAA, NPInter mature

microRNAs (22):
- hsa-miR-342-3p
- hsa-miR-7-2-3p
- hsa-miR-335-3p
- hsa-miR-92a-1-5p
- hsa-miR-493-5p
- hsa-miR-130a-3p
- hsa-miR-211-3p
- hsa-miR-3167
- hsa-miR-22-3p
- hsa-miR-204-3p
- hsa-miR-25-3p
- hsa-miR-23a-3p
- hsa-miR-363-5p
- hsa-miR-876-5p
- hsa-miR-367-3p
- hsa-miR-23b-3p
- hsa-miR-92b-3p
- hsa-miR-23c
- hsa-miR-106a-3p
- hsa-miR-331-3p
- hsa-miR-186-3p
- hsa-miR-154-3p
